Organism: Homo sapiens
Source: ChEA3 tissue library, other lower GI
Content: genes co-expressed with the factor in samples of this tissue

Co-expressed genes (300):
LCORL, ZNF124, GLRX5, CCSER1, RIMBP3C, INO80D, ARAP2, H3C6, PTPN2P1, ZNF91, H4C11, PARP8, SLC9A9, RP3-340H11.2, CCDC91, PTPN22, STK17B, CSNK1G3, RP11-225N10.3, RGPD8, COL19A1, GVINP1, TLR10, DENND1B, ZNF417,
GCC2, PLLP, KBTBD8, XKR9, POGLUT2P1, HYCC2, H4C2, H2BC11, LCOR, TMEM182, H4C4, MORC3, ACTR3C, H3C7, GDAP2, CD180, H3C4, H2BC10, ARHGAP42, OSBPL10, MIA2, FDCSP, ANKRD44, CCDC7, H3C12,
ZNF141, RMDN2, RPL41P2, RICTOR, ZNF808, ACVR2A, CEP152, ZNF845, DPYD, H4C16, H2BC9, H2BC5, ZDHHC21, ZNF267, ANKRD36BP2, RP11-424M22.1, H3C10, ARHGAP15, MARCHF1, STXBP5, SCLT1, CD48, RHOT1P3, PRELID2, IRAG2,
SPIC, KRT77, DCP2, GPR34, FAM204BP, H1-5, IL22RA2, CD38, DMXL2, SLC35A3, GCSAM, PGGT1B, H4C13, SLC35F5, GPATCH2L, EVI2A, RP11-1023L17.1, H2BC18, AHR, LIN7C, NRIP1, ZNF772, TTI2, OTULIN, CD69,
ATAD2B, LRIG2, OXNAD1, KPNA5, SP4, PLCG2, BCLAF3, H2BP1, MMP12, RP11-820K3.4, NSUN3, VCPIP1, PDK1, FCRL4, CCDC186, ZNF551, RP11-18B3.2, STK4, DNAJB14, DMXL1, CREB1, FAR2, ZDHHC4P1, CYRIB, ATP9B,
SKIL, ARL5A, EPB41L5, ZNF484, EFCAB13, ZNF280D, SUGT1, TNFAIP8, H2AC21, ZNF675, NCKAP1L, REL, SACK1B, RBM12B, STXBP4, EIF4A2, RP11-272L13.4, GUSBP1, ROCK1, CTD-2245F17.3, VPS13A, H3C2, FAM47E, H2AC14, ZNF573,
AKAP9, CYLD, H3C8, ZNF268, NIPA2P4, ICOS, ZNF605, PHF20L1, SYCP3, PLEKHA3, H4C1, H2BC21, PUS10, H2AC12, LRP2BP, TULP4, TMEM243, ZNF292, THEMIS, GPRIN3, USP15, H4C6, ZCCHC7, NPAT, ZNF148,
INPP5B, ADCY9, H2BC3, ZNF28, TBL1XR1, ZNF564, RLF, SLC8A1, MCTP2, TTBK2, DOCK10, EML6, EYS, MBNL3, TOR1AIP2, RASGRP1, FAM135A, SMAD2, ASXL3, FOXN2, ZNF788P, ARHGAP5, IL7, PIK3CG, STX7,
GABPB1, JAK2, NSUN6, METTL15, KLRC4-KLRK1, H2BC17, HAUS2, TMF1, MPP7, FSIP2, COL10A1, GNB4, ZNF718, GMFBP1, RP11-737O24.3, SMG1P6, KLHL8, SMG1P4, CCSAP, ZNF548, RNF2, PTPRC, MED6, RBM15, PDE4D,
RP11-705C15.2, H2AC4, LRRC7, BACH1, TRPM7, ZNF525, INTS6, ZNF518A, PIK3C2G, RP11-690D19.4, QTMAN, ZNF790, CATSPER2, GPR18, ADAD1P2, P2RY1, AL133244.1, RAPGEF6, OBI1, H3C3, NUP155, CSNK1A1, AD000091.3, ZNF493, H2BC14,
ZNF701, MAB21L3, MOB1A, AC092881.1, EVI5, HYCC1, DENND4A, ZNF451, CTD-2192J16.24, ZNF252P, ZNF460, MTERF1, BACH2, ZNF549, DPY19L2P2, MUSK, NGLY1, ZNF800, SHQ1, SNX29P1, TNFSF11, RCAN3, PARP15, TRAF3IP3, LNPEP,
GALK2, ZNF595, SLC25A16, BCL11B, SLC2A13, PLCL2, ZNF717, DOCK8, SMG1P2, IKZF3, RP11-226E21.4, CNOT6L, CENPC, MACC1, IKZF1, TBC1D12, TAS2R46, PHB1P12, AC011330.5, N4BP2, CHL1, SLC16A10, B3GALT2, ANKRD12, GAN

Transcription factor: ZNF75A (zinc finger protein 75A)
